Organism: Homo sapiens
Source: miEAA, NPInter mature

microRNAs (93):
- hsa-miR-100-5p
- hsa-miR-103a-2-5p
- hsa-miR-106a-3p
- hsa-miR-106b-3p
- hsa-miR-1200
- hsa-miR-1237-3p
- hsa-miR-1303
- hsa-miR-130a-3p
- hsa-miR-135a-5p
- hsa-miR-135b-3p
- hsa-miR-140-3p
- hsa-miR-141-3p
- hsa-miR-142-3p
- hsa-miR-143-3p
- hsa-miR-144-3p
- hsa-miR-150-3p
- hsa-miR-15b-3p
- hsa-miR-16-1-3p
- hsa-miR-17-3p
- hsa-miR-181b-3p
- hsa-miR-188-3p
- hsa-miR-18a-3p
- hsa-miR-18b-5p
- hsa-miR-1976
- hsa-miR-203a-3p
- hsa-miR-2053
- hsa-miR-20a-3p
- hsa-miR-20b-3p
- hsa-miR-21-3p
- hsa-miR-2113
- hsa-miR-218-1-3p
- hsa-miR-23b-3p
- hsa-miR-23c
- hsa-miR-25-3p
- hsa-miR-302a-3p
- hsa-miR-302b-3p
- hsa-miR-302c-3p
- hsa-miR-302d-3p
- hsa-miR-302e
- hsa-miR-31-5p
- hsa-miR-3119
- hsa-miR-3120-3p
- hsa-miR-3121-3p
- hsa-miR-3163
- hsa-miR-32-3p
- hsa-miR-335-3p
- hsa-miR-33a-3p
- hsa-miR-340-3p
- hsa-miR-362-5p
- hsa-miR-363-5p
- hsa-miR-367-3p
- hsa-miR-371a-3p
- hsa-miR-372-3p
- hsa-miR-373-3p
- hsa-miR-374a-3p
- hsa-miR-374b-3p
- hsa-miR-376c-3p
- hsa-miR-412-3p
- hsa-miR-421
- hsa-miR-4262
- hsa-miR-4273
- hsa-miR-4279
- hsa-miR-4282
- hsa-miR-4288
- hsa-miR-4302
- hsa-miR-4324
- hsa-miR-4458
- hsa-miR-4500
- hsa-miR-500a-3p
- hsa-miR-500b-5p
- hsa-miR-511-5p
- hsa-miR-513a-3p
- hsa-miR-516a-3p
- hsa-miR-516b-3p
- hsa-miR-519d-3p
- hsa-miR-520a-3p
- hsa-miR-520b-3p
- hsa-miR-520c-3p
- hsa-miR-520d-3p
- hsa-miR-520e-3p
- hsa-miR-526b-3p
- hsa-miR-545-3p
- hsa-miR-5590-3p
- hsa-miR-623
- hsa-miR-641
- hsa-miR-649
- hsa-miR-652-3p
- hsa-miR-6835-3p
- hsa-miR-7-2-3p
- hsa-miR-876-5p
- hsa-miR-92a-1-5p
- hsa-miR-92b-3p
- hsa-miR-93-3p

microRNA set: CD46
